# D-2-hydroxyglutaric aciduria

Organism: Rattus norvegicus
Source: Alliance of Genome Resources disease annotations
Evidence codes: IEA electronic annotation

An 2-hydroxyglutaric aciduria that involves developmental delay, seizures, weak muscle tone (hypotonia), and abnormalities in the largest part of the brain (the cerebrum), which controls many important functions such as muscle movement, speech, vision, thinking, emotion, and memory.

Associated genes (2):
- Idh2 (isocitrate dehydrogenase (NADP(+)) 2): implicated via orthology, IEA based on IDH2 (Hsa)
- Idh1 (isocitrate dehydrogenase (NADP(+)) 1): implicated via orthology, IEA based on Idh (Dme)

Further genes annotated to more specific terms (1):
D2hgdh

Identifier: DOID:0050575
Synonyms: D-2-alpha hydroxyglutaric aciduria; D2HGA
Parent terms: is a 2-hydroxyglutaric aciduria
Child terms with annotated genes: D-2-hydroxyglutaric aciduria 1 (1); D-2-hydroxyglutaric aciduria 2 (1)
